microRNA set: regulation of glutamate secretion, neurotransmission (GO:1903294)
Species: Mus musculus
Database: miEAA, GO Annotations indirect mature

microRNAs (5):
mmu-miR-15a-5p, mmu-miR-181a-5p, mmu-miR-26a-5p, mmu-miR-425-5p, mmu-miR-7b-5p
